# G protein activity

Organism: Saccharomyces cerevisiae S288C
Source: Gene Ontology annotations
Aspect: molecular function
Evidence codes: IBA biological aspect of ancestor; IEA electronic annotation

A molecular function regulator that cycles between active GTP-bound and inactive GDP-bound states. In its active state, binds to a variety of effector proteins to regulate cellular processes. Intrinsic GTPase activity returns the G protein to its GDP-bound state. The return to the GDP-bound state can be accelerated by the action of a GTPase-activating protein (GAP).

Genes annotated directly (2):
- GPA1 (guanine nucleotide-binding protein subunit alpha): enables, IBA
- GPA2 (guanine nucleotide-binding protein subunit alpha): enables, IBA

Genes annotated directly: enables, IEA (10):
- RHO4 (Rho family GTPase RHO4)
- RHO5 (Rho family GTPase RHO5)
- RAS1 (Ras family GTPase RAS1)
- RHO3 (Rho family GTPase RHO3)
- RAS2 (Ras family GTPase RAS2)
- CDC42 (Rho family GTPase CDC42)
- ARF1 (Arf family GTPase ARF1)
- RHO1 (Rho family GTPase RHO1)
- RSR1 (Ras family GTPase RSR1)
- RHO2 (Rho family GTPase RHO2)

Identifier: GO:0003925
Synonyms: signaling G protein activity
Parent terms: is a GTPase activity; is a molecular function regulator activity
